inositol-3-phosphate synthase activity
Candida tropicalis MYA-3404, Gene Ontology annotations

Catalysis of the reaction: D-glucose 6-phosphate = 1D-myo-inositol 3-phosphate. This reaction requires NAD, which dehydrogenates the CHOH group to CO at C-5 of the glucose 6-phosphate, making C-6 into an active methylene, able to condense with the aldehyde at C-1. Finally, the enzyme-bound NADH reconverts C-5 into the CHOH form.

Identifier: GO:0004512
Parent terms: is a intramolecular lyase activity
Aspect: molecular function
Evidence codes: IEA electronic annotation

Genes annotated directly (1):
- INO1 (inositol-3-phosphate synthase): enables, IEA
